Organism: Mus musculus
Source: MSigDB 2026.2.Mm, Mammalian Phenotype Ontology

Members (31):
- Psph (phosphoserine phosphatase)
- Nkx2-1 (NK2 homeobox 1)
- Morc2a (microrchidia 2A)
- 4933434E20Rik
- Wdr11 (WD repeat domain 11)
- B9d2 (B9 protein domain 2)
- Gsx2 (GS homeobox 2)
- Socs7 (suppressor of cytokine signaling 7)
- Tcf7l2 (transcription factor 7 like 2, T cell specific, HMG box)
- Rfx4 (regulatory factor X, 4 (influences HLA class II expression))
- Sh3pxd2a (SH3 and PX domains 2A)
- Nog (noggin)
- Setd5 (SET domain containing 5)
- Rpgrip1l (Rpgrip1-like)
- Brd2 (bromodomain containing 2)
- Trp53bp2 (transformation related protein 53 binding protein 2)
- Msx1 (msh homeobox 1)
- Chtop (chromatin target of PRMT1)
- Pou3f2 (POU domain, class 3, transcription factor 2)
- Otp (orthopedia homeobox)
- Smpd3 (sphingomyelin phosphodiesterase 3, neutral)
- Chd7 (chromodomain helicase DNA binding protein 7)
- Sox3 (SRY (sex determining region Y)-box 3)
- Fgf10 (fibroblast growth factor 10)
- Prop1 (paired like homeodomain factor 1)
- Hesx1 (homeobox gene expressed in ES cells)
- Phox2b (paired-like homeobox 2b)
- Gli3 (GLI-Kruppel family member GLI3)
- Smg9 (SMG9 nonsense mediated mRNA decay factor)
- Sim1 (single-minded family bHLH transcription factor 1)
- Arnt2 (aryl hydrocarbon receptor nuclear translocator 2)

Gene list: MP_ABNORMAL_CIRCUMVENTRICULAR_ORGAN_MORPHOLOGY
any structural abnormality of any of the secretory or sensory organs located in the brain region around or in relation to the ventricular system that are characterized by extensive vasculature and a lack of a normal blood brain barrier (BBB) and allow for the linkage between the central nervous system and peripheral blood flow; CVOs contain neural tissue and are an integral part of neuroendocrine function; all of the CVOs, besides the subcommissural organ, contain extensive vasculature and fenestrated capillaries which leads to a leaky BBB at the site of the organs; the lack of a BBB allows CVOs to act as an alternative route for peptides and hormones in the neural tissue to the peripheral blood stream, while still protecting it from toxic substances
Exact source: MP:0013562
